Rab27a
Mus musculus, miEAA, miRTarBase mature

microRNAs (9):
mmu-miR-511-3p, mmu-miR-804, mmu-miR-291b-5p, mmu-miR-3470b, mmu-miR-1191a, mmu-miR-3087-3p, mmu-miR-5125, mmu-miR-3110-5p, mmu-miR-291a-5p
